Set: PMC8068315-NIHMS1689264-supplement-3.xlsx-1 HighTra Down-Gene
Species: Homo sapiens
Database: Enrichr library Rummagene signatures
Study: PMC8068315
Set type: gene sets mined from supplementary tables of open-access papers
Resource: https://rummagene.com/

Labelled down (50):
DSTYK PIK3R4 MAP3K19 SYNJ1 PTPN1 CTDNEP1 DYRK2 PLPP3 FIG4 PTP4A1 DUSP26 PLPPR2 ULK3 DUSP3 CTDSP1 INPP5F PPM1D NME3 PKN2 PPP1R14D LIMK1 MAP3K4 MAST3 PPP1R9A PPP1R7
RNGTT SMG1 STK35 MAP3K13 INPP5E PTPN9 TRIO MAPK1 PTPN23 YES1 PDK2 BPNT1 CDCA2 MTMR11 TGFBR2 PRKCD DUSP19 PIP4K2A PPP5C PPM1E PIK3R1 PLPPR4 OBSCN FAN1 SPHK1
